Set: Acromegaly
Species: Homo sapiens
Database: Enrichr library DisGeNET
Set type: genes associated with a disease
Resource: https://www.disgenet.org

Genes (75):
- PTPRF (protein tyrosine phosphatase receptor type F)
- ZACN (zinc activated ion channel)
- PRL (prolactin)
- SSTR5 (somatostatin receptor 5)
- GHRL (ghrelin and obestatin prepropeptide)
- MEN1 (menin 1)
- RET (ret proto-oncogene)
- TAS2R38 (taste 2 receptor member 38)
- CDKN1A (cyclin dependent kinase inhibitor 1A)
- TXN (thioredoxin)
- RORC (RAR related orphan receptor C)
- IGF1 (insulin like growth factor 1)
- CDKN2B (cyclin dependent kinase inhibitor 2B)
- INS (insulin)
- INSR (insulin receptor)
- MYC (MYC proto-oncogene, bHLH transcription factor)
- SOCS2 (suppressor of cytokine signaling 2)
- CDKN1B (cyclin dependent kinase inhibitor 1B)
- IGSF1 (immunoglobulin superfamily member 1)
- NCAM1 (neural cell adhesion molecule 1)
- RAB18 (RAB18, member RAS oncogene family)
- APOE (apolipoprotein E)
- GH1 (growth hormone 1)
- SST (somatostatin)
- CYP11B2 (cytochrome P450 family 11 subfamily B member 2)
- NPPB (natriuretic peptide B)
- GPR101 (G protein-coupled receptor 101)
- PTPN4 (protein tyrosine phosphatase non-receptor type 4)
- CRP (C-reactive protein)
- IGF1R (insulin like growth factor 1 receptor)
- BAX (BCL2 associated X, apoptosis regulator)
- PRKACB (protein kinase cAMP-activated catalytic subunit beta)
- GHRHR (growth hormone releasing hormone receptor)
- CCL2 (C-C motif chemokine ligand 2)
- VEGFA (vascular endothelial growth factor A)
- GHR (growth hormone receptor)
- PLAGL1 (PLAG1 like zinc finger 1)
- GRK2 (G protein-coupled receptor kinase 2)
- BSCL2 (BSCL2 lipid droplet biogenesis associated, seipin)
- RAF1 (Raf-1 proto-oncogene, serine/threonine kinase)
- NAMPT (nicotinamide phosphoribosyltransferase)
- CIB1 (calcium and integrin binding 1)
- PRKAR1A (protein kinase cAMP-dependent type I regulatory subunit alpha)
- BRAF (B-Raf proto-oncogene, serine/threonine kinase)
- IGFBP3 (insulin like growth factor binding protein 3)
- CDKN2C (cyclin dependent kinase inhibitor 2C)
- KL (klotho)
- POU1F1 (POU class 1 homeobox 1)
- MTHFR (methylenetetrahydrofolate reductase)
- ARRB1 (arrestin beta 1)
- ESRP1 (epithelial splicing regulatory protein 1)
- PPARG (peroxisome proliferator activated receptor gamma)
- SRL (sarcalumenin)
- AGPAT2 (1-acylglycerol-3-phosphate O-acyltransferase 2)
- GDNF (glial cell derived neurotrophic factor)
- PTPN3 (protein tyrosine phosphatase non-receptor type 3)
- CAV1 (caveolin 1)
- AHR (aryl hydrocarbon receptor)
- GIPR (gastric inhibitory polypeptide receptor)
- SLC20A1 (solute carrier family 20 member 1)
- FOS (Fos proto-oncogene, AP-1 transcription factor subunit)
- LPL (lipoprotein lipase)
- SSTR2 (somatostatin receptor 2)
- PTCH1 (patched 1)
- UGT1A1 (UDP glucuronosyltransferase family 1 member A1)
- GNAS (GNAS complex locus)
- ZHX2 (zinc fingers and homeoboxes 2)
- F9 (coagulation factor IX)
- GNAI2 (G protein subunit alpha i2)
- REN (renin)
- TP53 (tumor protein p53)
- AIP (AHR interacting HSP90 co-chaperone)
- GHRH (growth hormone releasing hormone)
- TRH (thyrotropin releasing hormone)
- BRD2 (bromodomain containing 2)
